cellular response to metal ion (GO:0071248)
Caenorhabditis elegans, WormEnrichr library GO Biological Process AutoRIF

Set type: genes linked to the term through PubMed papers that mention both

Genes (46):
fsn-1 nurf-1 gcy-8 egl-19 pam-1 lite-1 gcy-18 sur-7 cdf-1 lin-35 pde-2 eat-5 skn-1 oxi-1 smf-1 unc-77 prdx-2 egl-1 gpc-1 casy-1 crt-1 gcy-23 lev-10 egl-38 gur-3
hmg-1.2 alfa-1 maco-1 smf-2 lim-7 ttx-3 ced-13 F46C5.9 glit-1 hif-1 cdf-2 tax-4 tsp-17 sur-6 ced-9 mod-1 osm-9 sir-2.1 pde-1 hsp-16.1 nca-2
